Organism: Homo sapiens
Source: ChEA3 tissue library, endocrine glands
Content: genes co-expressed with the factor in samples of this tissue

Co-expressed genes (300):
NFIC, ZC3H7B, GAA, CBX7, JADE2, SAP30L, CYB561, ZNF837, CIC, INTS1, MFSD6, GLTPD2, SGPP2, EIF4E3, PRRC2A, SPTBN2, MEF2D, RAB11FIP3, NUCB1, DCTN1, PDE4A, EPN3, CDIPT, PIP5K1C, CPLANE2,
SLC12A4, CDC42BPB, DAG1, ZBTB4, FBLN1, ENPP4, FOXJ2, SNPH, CTDSP2, ACSS3, CHDH, ARF3, TNRC18, ENTREP2, NAGA, PHKA1, PKN1, BCL2L2, MAGEE1, LRP10, GMIP, DMRT3, CHD3, LARP1, ATP5PBP5,
TATDN2, RP5-1187M17.10, EFCAB14, MGAT4A, SLC27A2, LAMB2, MYO5A, SORBS3, CSRP1, PTPN23, SETD1B, PI4KA, ROR2, MEIS3P1, SLC25A23, SH3D19, IRX3, ABCA3, ACTR1B, PLA2G4A, ATP9A, EEIG1, PPP1R26, MLLT6, ALG12,
RNF180, PEX5, SPR, ANXA7, IL1R1, ZER1, DMTN, PLCL1, SLAIN1, FBXL14, TMEM129, H1-0, COL26A1, PRLR, UNC119B, ZNF768, NCKIPSD, PRPS2, KIF1C, LYNX1, TJP2, ZNF219, PHC1P1, FBXW4, AF186192.5,
FBP1, MINK1, NACC2, ARHGEF11, ACTN4, EIF2AK1, MBP, NCOR2, PALLD, RGP1, IQCE, ABHD8, ALAD, PLEKHB1, CDC50B, FAM120A, MAP7, LRFN5, SACK1H, ACVR1B, MYO1D, HCG4P3, TINF2, CASR, N4BP3,
FAM107B, DCAF12L2, PDCD6IP, SMKR1, RIPK1, ADAM23, ZNF664, CRACD, RNF217, RARRES2, TRAPPC9, RAPGEF5, MCIDAS, MVB12B, ADD1, FLII, CLIC6, TMEM127, VMO1, SGK1, DAB2IP, RERE, PRRC2B, DENND1C, SPTBN1,
IPO8, RNF38, CITED2, ARHGAP35, FYCO1, PLA1A, SRCAP, B4GALNT3, PDXK, TAOK2, RTN1, RCBTB1, ATP13A1, HABP4, RETREG2, PPM1L, DLG5, SEPTIN5, UPK3A, ENPEP, DHRS7, CUX1, TOM1L1, MAN2B1, THRA,
ZBTB22, GATA2, PCDHAC2, ATP7B, UPF1, ZCCHC14, VPS26B, ZNF775, FBXW5, PSD4, KL, GJA1, BX842568.2, PARP3, PDGFC, TM4SF5, ACSL3, TBC1D1, GREM2, PCDHAC1, GCNT1, CNNM3, TBC1D9B, NUCB2, MLLT1,
SOS1, CLIP1, CD109, MTARC2, SYK, HDAC7, HSFX1, NPM2, BSPRY, TNFSF10, DND1P1, TEF, CAPG, CTSZ, RAB11FIP5, DNAH11, LRRC61, EXD2, PRPH2, CSNK1G2, ARHGAP44, SUN1, ZNF865, RIPOR1, PIK3C2G,
ZMYND11, STK38L, SHTN1, HIRIP3, CXCL16, SLC17A5, AP1B1, TMEM72, ODAD4, ENOX2, AKR1C3, CNOT12, KIF13B, NMNAT3, STAT3, CD4, PVALB, FLOT1, COBL, SLC35A4, NDST1, CADM4, PTPA, PHF2, ST14,
SNRNP200, TEX261, KRTCAP3, SPOCK3, LRRFIP1, SLC4A2, CRB3, GATA3, EMX1, PPM1H, EPHA7, TFE3, MAF1, AMIGO1, OSGIN2, SLC7A8, AGAP3, PMEL, INPP5J, TMEM221, EIF4G2, PKP3, CCDC86, TIGD4, C6orf89,
RAI1, SLC12A7, TC2N, USF2, SHC2, C1QTNF1, BUB1B-PAK6, PLP1, ZNF784, FAM13A, MYO1C, FAM27B, UCK1, EIF3C, EZR, GPR160, NEXMIF, PXN, IFIH1, DNAJC5, RP11-407N17.3, TNK1, TSPYL1, DDX54, PAM

Transcription factor: RXRA (retinoid X receptor alpha)
